heparan sulfate proteoglycan metabolic process (GO:0030201)
Danio rerio, FishEnrichr library GO Biological Process GeneRIF Predicted zscore

Set type: genes predicted for the term from their co-expression with genes already linked to it

Genes (90):
ackr3b, adgrg6, ajuba, akap12b, alcamb, amotl2a, apela, arf1, asb11, bmp2b, bmp4, boc, ccnd1, cdon, cers2b, crabp2a, crabp2b, creb3l2, csad, cyp26a1, dkc1, dlx3b, dvl2, eda, efnb2b,
eif4ebp3l, elavl1a, ephb4b, erbb2, etv4, fbl, fermt2, fgf3, fgfr1a, foxa3, fzd2, fzd7a, gata6, gli2a, gpc4, gsc, her1, her7, hes1, hmcn2, id1, igf2b, ism1, itga5, itga8,
itgb1a, jdp2b, krt8, lamb1a, mmp14a, mmp2, mych, net1, nog1, panx1a, pcdh18b, pdgfra, pes1, pip5k1aa, plod1a, pou5f3, prickle1b, rac1a, rasl11b, ror2, sae1, sfrp1a, slc16a1b, slc43a1a, smarca4a,
smo, snai1a, snu13b, sox19a, sp5l, sparc, spry4, stm, tbxta, vangl2, vox, vrtn, wls, yap1, ybx1
